Organism: Homo sapiens
Source: Enrichr library Rummagene signatures
Set type: gene sets mined from supplementary tables of open-access papers
Resource: https://rummagene.com/

Labelled down (12):
- ANXA11 (annexin A11)
- CCDC28A (coiled-coil domain containing 28A)
- CGNL1 (cingulin like 1)
- DPH3 (diphthamide biosynthesis 3)
- DPH3P1 (diphthamide biosynthesis 3 pseudogene 1)
- GPR160 (G protein-coupled receptor 160)
- LPAR1 (lysophosphatidic acid receptor 1)
- NAALAD2 (N-acetylated alpha-linked acidic dipeptidase 2)
- PCED1B (PC-esterase domain containing 1B)
- PDGFRA (platelet derived growth factor receptor alpha)
- SIRT1 (sirtuin 1)
- SYTL1 (synaptotagmin like 1)

Gene set: PMC3145766-pone.0022856.s007.xlsx-Down-reg-overrep-bp-BINGO-Unnamed 83
Study: PMC3145766
